regulation of axon extension
Sus scrofa, Gene Ontology annotations

Any process that modulates the rate, direction or extent of axon extension.

Identifier: GO:0030516
Parent terms: is a regulation of developmental growth; is a regulation of extent of cell growth
Regulates: regulates axon extension
Child terms with annotated genes: negative regulation of axon extension (7); positive regulation of axon extension (15); regulation of axon extension involved in axon guidance (5)
Aspect: biological process
Evidence codes: IEA electronic annotation

Genes annotated directly (2):
- ABL1 (ABL proto-oncogene 1, non-receptor tyrosine kinase): involved in, IEA
- SIN3A (SIN3 transcription regulator family member A): involved in, IEA

Further genes annotated to more specific terms (24):
ISLR2, DIP2B, SEMA7A, RTN4, GOLGA4, TWF2, SEMA3G, MT3, PLXNA4, MAP3K13, VEGFA, JUP, ISLR, DSCAM, ZFYVE27, VIM, CDKL3, RTN4R, NTN1, NRP1, CDH2, MAP2, SEMA3A, POU4F2
